Cancer-associated fibroblast, Brain, Glioblastoma
Homo sapiens, CellMarker 2.0

Papers: Characterization and oncolytic virus targeting of FAP-expressing tumor-associated pericytes in glioblastoma. Acta neuropathologica communications 2020 (PMID 33308315) | Single-cell landscapes of primary glioblastomas and matched explants and cell lines show variable retention of inter- and intratumor heterogeneity. Cancer cell 2022 (PMID 35303420)
Tissue: Brain
Condition: Glioblastoma

Marker genes (5):
- ACTA2 (actin alpha 2, smooth muscle): experiment (PMID 35303420)
- PDGFRB (platelet derived growth factor receptor beta): experiment (PMID 35303420)
- PDGFRβ: experiment (PMID 33308315)
- S100A4 (S100 calcium binding protein A4): experiment (PMID 33308315)
- αSMA: experiment (PMID 33308315)
